developmental delay with autism spectrum disorder and gait instability
Homo sapiens, GenCC gene-disease validity submissions

Identifier: MONDO:0014224

Genes (1):
- HERC2 (HECT and RLD domain containing E3 ubiquitin protein ligase 2): moderate (autosomal recessive, Ambry Genetics); strong (autosomal recessive, Labcorp Genetics (formerly Invitae)) PMID:9689098 PMID:23065719; supportive (autosomal recessive, Orphanet) PMID:23065719 PMID:23243086; strong (autosomal recessive, G2P) PMID:23065719 PMID:23243086; 1 more
